Organism: Homo sapiens
Source: Harmonizome dataset HMDB Metabolites of Enzymes
Set type: metabolite
Association: protein-metabolite associations by manual literature curation
Measurement: association by literature curation

Genes (34):
- CD36 (CD36 molecule (CD36 blood group))
- PNPLA4 (patatin like domain 4, phospholipase and triacylglycerol lipase)
- CPT2 (carnitine palmitoyltransferase 2)
- APOA1 (apolipoprotein A1)
- DGAT1 (diacylglycerol O-acyltransferase 1)
- APOB (apolipoprotein B)
- MTTP (microsomal triglyceride transfer protein)
- APOC3 (apolipoprotein C3)
- APOA4 (apolipoprotein A4)
- LIPG (lipase G, endothelial type)
- APOA5 (apolipoprotein A5)
- CPT1B (carnitine palmitoyltransferase 1B)
- APOE (apolipoprotein E)
- CEL (carboxyl ester lipase)
- MOGAT1 (monoacylglycerol O-acyltransferase 1)
- P4HB (prolyl 4-hydroxylase subunit beta)
- MOGAT2 (monoacylglycerol O-acyltransferase 2)
- LIPA (lipase A, lysosomal acid type)
- PNLIPRP2 (pancreatic lipase related protein 2 (gene/pseudogene))
- PNPLA3 (patatin like domain 3, 1-acylglycerol-3-phosphate O-acyltransferase)
- DGAT2 (diacylglycerol O-acyltransferase 2)
- LPL (lipoprotein lipase)
- PNLIPRP1 (pancreatic lipase related protein 1)
- PNLIP (pancreatic lipase)
- LIPE (lipase E, hormone sensitive type)
- CETP (cholesteryl ester transfer protein)
- LIPC (lipase C, hepatic type)
- PLB1 (phospholipase B1)
- SLC27A1 (solute carrier family 27 member 1)
- LIPF (lipase F, gastric type)
- CPT1A (carnitine palmitoyltransferase 1A)
- CES1 (carboxylesterase 1)
- MOGAT3 (monoacylglycerol O-acyltransferase 3)
- MGLL (monoglyceride lipase)

Gene list: TG(20:2n6/22:2(13Z,16Z)/22:5(7Z,10Z,13Z,16Z,19Z))
Link: http://www.hmdb.ca/metabolites/HMDB53534
